Gene list: PMC4253418 F7
Species: Homo sapiens
Database: Enrichr library PFOCR Pathways 2023
Study: PMC4253418
Set type: genes read from a pathway figure of a published paper
Resource: https://pfocr.wikipathways.org/

Genes (10):
- APC (APC regulator of Wnt signaling pathway)
- GSK3B (glycogen synthase kinase 3 beta)
- HGF (hepatocyte growth factor)
- IGF1 (insulin like growth factor 1)
- MTOR (mechanistic target of rapamycin kinase)
- RYK (receptor like tyrosine kinase)
- SRC (SRC proto-oncogene, non-receptor tyrosine kinase)
- TF (transferrin)
- TRF
- WNT3 (Wnt family member 3)
